Organism: Homo sapiens
Source: Harmonizome dataset TargetScan Predicted Nonconserved microRNA Targets
Set type: microRNA
Association: target gene-microRNA associations predicted using nonconserved miRNA seed sequences
Measurement: association by computational motif search

Genes (254):
BTBD8, NDUFB6, NCKAP5, UBE2V2, DNAJC25, HGC6.3, SCYL3, ASCL3, ARMC10, AOX1, RAD17, MYO7A, NETO1, ITM2B, SP4, NDUFAF5, SECISBP2L, DNASE2B, ZIC1, PRKACB, PRR27, CRLF3, PTCHD4, ITPRID2, EXOC5,
RTL3, LOC730159, ERO1A, RPL31, TENT5D, AOC2, PPP1R21, CDH9, DCAF17, TCEAL8, TLR7, HSPA13, SIGLEC5, DTNA, PTPRC, PSMF1, PHTF2, RNF168, RBM41, HYDIN, AKR1B15, TMEM8B, TSHR, TMEM150C, TRIM55,
RFC5, ATL1, EMC2, XRN1, ZNF215, AKR1B10, PRMT2, HPS3, TRIM5, ZNF185, KLHL36, ARSJ, KIAA0319, CTCFL, RGL2, NUBPL, KCMF1, CABS1, GLRB, PPP1R9A, DSC3, COCH, GCNT1, HYLS1, YIPF5,
ROCK1, TRIP13, ZNF519, NANOS1, ZNF382, AREG, SIK3, ADGRL4, MYH11, CENPF, AGK, E2F6, ZDHHC15, GORAB, CYP3A4, PCBD1, LRFN5, TROAP, HNRNPA0, THAP9, DCP2, EFHC2, COA5, ANKRD12, BNIP3,
TMA16, SOX1, SH3GL3, CD163L1, COL4A4, KMO, MUC17, TSBP1, GDAP1, ANKRD50, GINS3, PROS1, SLCO1C1, ZNF528, RUFY3, STATH, AMDHD1, RSU1, ANGPTL3, AZIN1, ZNF649, UTP14C, ZNF695, DELE1, COL17A1,
FOXL2NB, AQP4, ATXN7, RAD54B, ARL13A, BRIX1, CFTR, MOCS3, COQ10B, SPATA12, TGFA, ZNF813, TBC1D2B, OTOGL, SLC9D1, PLCB4, TMEM192, CELF2, RALA, DZIP3, FFAR4, SPTB, SCUBE3, ESCO2, NGEF,
RNF180, XRRA1, ZNF677, MMUT, LHFPL5, KLHL4, KRTAP1-1, PCDHA1, ZNF783, SIGMAR1, WFDC5, B3GNT5, DTWD1, L3HYPDH, LPCAT2, PLAC8, RPAIN, GALNT4, SMG7, WNT5A, VASH2, CUTC, PCLO, LONRF1, ALPK1,
HTRA4, OAS3, F2RL2, ZNF397, ZNF181, DSG2, REPS2, POC1B-GALNT4, AKAP9, MTHFD2L, GTF3C3, ABITRAM, MEGF10, PIGB, GMNC, ATP2A2, CHN1, ELK3, PHF20L1, NAIF1, ANK3, RASSF6, CDC14A, RPUSD4, NIPBL,
AP4E1, BDP1, UGDH, PPM1A, HUNK, ATP6V1G1, URGCP, SLC43A3, CARD8, TSPYL1, ZNF587B, SUZ12, PSMA8, HDAC9, DENND5B, CCNE2, SPINDOC, TCOF1, UBE4A, SLC17A5, SCO1, IL10RB, GPR85, ARMCX3, ALDH2,
FAM3C, GLRA2, OSBPL3, OSMR, NMUR1, PIWIL2, PDE4D, FCF1, NALCN, MICAL3, SLC66A1LP, GLYAT, DNM3, FCRL2, CCN4, BLOC1S6, ORC2, RBL1, A1CF, ADI1, NRG1, CLEC2D, SPAG1, TRHDE, TRNT1,
ARL5B, CYB5R4, LRATD2, SOX7

Set: hsa-miR-3689a-5p
Link: http://www.targetscan.org/cgi-bin/targetscan/vert_70/targetscan.cgi?mirg=hsa-miR-3689a-5p
